Organism: Homo sapiens
Source: UniBind robust binding sites (part 3 of 3)
Method: ChIP-seq peaks with a well-placed motif match, within 1000 bases of a transcription start site; from most of the collection's experiments

Genes with a site, most supported first, continued:
CDV3, ANAPC13, CEP63, ENSG00000288700, KY, AC096992.2, SOX14, NME9, FAIM, PIK3CB, COPB2, COPB2-DT, RBP1, ZBTB38, RNF7, ENSG00000285558, PLS1, ENSG00000239641, ENSG00000244358, PLSCR5, LOC124909496, GYG1, CP, TM4SF1, TM4SF1-AS1,
TM4SF4, RNF13, LINC01998, ENSG00000289524, SERP1, EIF2A, ENSG00000271711, ENSG00000244668, SIAH2, ENSG00000289005, GPR171, P2RY14, SETP11, P2RY12, AADACP1, P2RY1, ENSG00000289885, AC068985.1, RPL21P42, MME, SLC33A1, ENSG00000284952, LOC105374174, KCNAB1-AS2, SSR3,
TIPARP, LINC00886, LINC00881, ENSG00000289409, RSRC1, RPS12P7, GFM1, LXN, AC080013.3, IQCJ-SCHIP1, RPL35AP10, LOC124900554, ENSG00000260572, SPTSSB, SLITRK3, ZBBX, PDCD10, ENSG00000206120, RNU2-20P, RPL21P43, AC092954.1, AC092954.2, TERC, Telomerase-vert, ACTRT3,
AC078802.1, LRRC34, LRRIQ4, RPL22L1, TNIK, ENSG00000279673, TMEM212, FNDC3B, ENSG00000224611, TNFSF10, LINC02068, NCEH1, AC108667.2, NLGN1, NLGN1-AS1, EEF1B2P8, RNU6-1120P, LOC105374235, LINC01014, ENSG00000275163, KCNMB2, MFN1, AC092939.1, PEX5L, TTC14,
TTC14-DT, CCDC39-AS1, CCDC39, DNAJC19, SOX2-OT, AC068308.1, AC084211.1, DCUN1D1, B3GNT5, KLHL24, YEATS2, ENSG00000233885, ABCC5-AS1, AP2M1, ABCF3, VWA5B2, ALG3, EEF1AKMT4, EEF1AKMT4-ECE2, FAM131A, MAP3K13, LIPH, ETV5, ENSG00000226859, LINC02052,
ENSG00000197099, RFC4, AC112907.1, AC092941.1, AC092941.2, FLJ42393, CCDC50, FGF12-AS3, FGF12-AS2, OPA1, EEF1A1P23, LINC02026, LINC02028, ENSG00000225742, ENSG00000214145, CPN2, LSG1, PPP1R2, AC069213.1, TNK2, UBXN7, RNF168, PIGX, CEP19, DLG1,
NEUID, AC139887.1, PCGF3-AS1, SLC26A1, ENSG00000215367, CTBP1, MAEA, AC078852.2, SLBP, ZFYVE28, CFAP99, HTT, HTT-AS, HGFAC, STX18-IT1, LINC01396, JAKMIP1, C4orf50, JAKMIP1-DT, WFS1, PPP2R2C, MRFAP1L2, LINC02482, MRFAP1L1, AFAP1,
SH3TC1, HS3ST1, ENSG00000287778, RAB28, LINC00504, CPEB2-DT, CC2D2A, FBXL5, TAPT1, AC104656.1, QDPR, ENSG00000283219, MED28, MED28-DT, KCNIP4, ENSG00000250243, ENSG00000289849, PPARGC1A, MIR573, LINC02473, SOD3, PI4K2B, SEPSECS, ENSG00000281501, ZCCHC4,
CCKAR, TBC1D19, STIM2, STIM2-AS1, ENSG00000251325, ENSG00000286321, MIR4275, ENSG00000288940, ARAP2, ARAP2-AS1, PGCKA1, RPL21P45, AC098680.2, LINC01258, ENSG00000251635, RNA5SP158, TLR10, TLR6, AC079921.2, WDR19, ENSG00000249207, LIAS, RPL9, AC108471.3, SMIM14,
SMIM14-DT, RHOH, LINC02265, RNU7-74P, ENSG00000289761, LIMCH1, LINC00682, ATP8A1, LOC124900848, COMMD8, LOC107986277, ATP10D, ENSG00000286294, CORIN-AS1, CNGA1, NIPAL1, TXK, TEC, SLAIN2, OCIAD1, OCIAD2, SRD5A3, ENSG00000288695, TMEM165, SRD5A3-AS1,
CRACD, AASDH, ENSG00000269921, ENSG00000283156, ENSG00000290817, HOPX, LINC02380, LOC100419046, LOC124900175, ENAM-AS1, UTP3, RNU6-784P, AC009570.1, RUFY3, GRSF1, COX18, ANKRD17, RASSF6, CXCL8, ENSG00000249051, PF4V1, RN7SL218P, G3BP2, USO1, PPEF2,
CXCL11, RPL36P8, NUP54, ENSG00000286074, STBD1, ENSG00000289515, CCDC158, SHROOM3, CCNI, ENSG00000289496, ENSG00000289379, LOC101928893, PAQR3, PRKG2, RASGEF1B, HNRNPD, ENSG00000272677, LINC00575, SEC31A, THAP9, THAP9-AS1, COPS4, PLAC8, HPSE, HELQ,
MRPS18C, ABRAXAS1, GPAT3, WDFY3, WDFY3-AS2, ARHGAP24, MAPK10, AFF1, HSD17B11, SPP1, ABCG2, FAM13A, TIGD2, LOC105377329, SNCA, SNCA-AS1, MMRN1, CCSER1, SMARCAD1, SMARCAD1-DT, PDLIM5, UNC5C, ENSG00000271474, EIF4E, AC019131.1,
METAP1, MTTP, TRMT10A, BANK1, ENSG00000251309, SLC39A8, ENSG00000248161, UBE2D3, ENSG00000246560, SLC9B1, BDH2, CENPE, ENSG00000248740, CXXC4, AC096577.1, GSTCD, INTS12, PAPSS1, SGMS2, CYP2U1-AS1, HADH, RPL34, RPL34-DT, OSTC, CASP6,
GAR1, GAR1-DT, ENPEP, AP1AR, ENSG00000260526, ZGRF1, LARP7, ANK2, CAMK2D, RN7SL808P, TRAM1L1, ENSG00000291201, SEC24D, SYNPO2, EXOSC9, ENSG00000250322, LOC124900774, SPRY1, ENSG00000251526, LINC01091, MFSD8, ABHD18, LARP1B, LOC101927259, AC078850.2,
JADE1, PCDH18, SLC7A11, NOCT, ELF2, NDUFC1, NAA15, MGST2, ENSG00000290022, SCOC, ELMOD2, ENSG00000250835, INPP4B, OTUD4, SMAD1, ENSG00000151611, C4orf51, LSM6, ENSG00000279845, TTC29, ENSG00000279376, PRMT9, MIR4799, SH3D19, ENSG00000251455,
RN7SL446P, FBXW7, MIR4453HG, MIR4453, ARFIP1, TIGD4, AC093599.1, TRIM2, ENSG00000288637, GRIA2, PPID, TMEM192, KLHL2, AC079349.1, ANXA10, DDX60, LOC124900181, ENSG00000229226, PALLD, AC080188.1, CBR4, ENSG00000251445, ENSG00000251171, CLCN3, HPF1,
ENSG00000229204, SAP30-DT, LINC02268, FBXO8, CEP44, MIR4276, GLRA3, GPM6A-AS1, ASB5, ENSG00000251504, LINC01098, AC020551.1, RN7SKP13, AC074194.1, ENSG00000283355, AC107222.2, CASP3, PRIMPOL, ACSL1, MIR4455, SNX25, CCDC110, ENSG00000249679, SORBS2, CYP4V2,
FLJ38576, KLKB1, F11, AC091849.2, ENSG00000288549, NDUFS6, MRPL36, ENSG00000250529, MED10, ENSG00000287031, MIR4278, AC122710.1, ENSG00000285689, RNU1-76P, LINC02226, MIR4458HG, AC091965.1, LOC100419318, ENSG00000248537, AC027335.1, MARCHF6, MARCHF6-DT, ENSG00000251196, RPS23P5, OTULINL,
LOC100422687, FBXL7, RNA5SP178, RPL36AP21, CDH18, CDH6, PDZD2, AC022447.7, AC022447.6, MIR4279, GOLPH3, ENSG00000272086, SUB1, TARS1, ENSG00000249572, AMACR, ENSG00000289791, C1QTNF3, RAI14, ENSG00000248461, EGFLAM-AS4, RICTOR, ENSG00000289196, LINC00604, RPL37,
CARD6, MROH2B, FBXO4, SELENOP, ANXA2R, ANXA2R-AS1, ZBTB35, NIM1K, EMB, ENSG00000249338, LINC02118, RPS17P11, PELO, ITGA1, ARL15, ENSG00000288957, ENSG00000249069, HSPB3, CDC20B, MIR449C, MTREX, DHX29, SLC38A9, ANKRD55-AS1, LOC101928505,
RAB3C, PDE4D, PART1, ENSG00000273701, ENSG00000275634, KIF2A, ENSG00000241991, SHISAL2B, SREK1IP1, CWC27, SREK1, AC025442.1, MAST4, ENSG00000229666, ENSG00000253801, PIK3R1, AC093523.1, SLC30A5, CENPH, ENSG00000280187, MIR4803, MRPS27, RN7SL153P, PTCD2, TNPO1,
ENSG00000249085, ENSG00000249293, HEXB, NSA2, GFM2, HMGCR, AC008897.2, POC5, IQGAP2, IQGAP2-AS1, ENSG00000289924, AGGF1, ENSG00000285000, SNORA47, ZBED3, ZBED3-AS1, PDE8B, TBCA, AP3B1, ARSB, JMY, HOMER1, LOC124901013, ZFYVE16, ENSG00000289317,
FAM151B, FAM151B-DT, MSH3, DHFR, AC026726.1, ATG10, ENSG00000248192, MIR3977, XRCC4, TMEM167A, AC099554.1, CETN3, CETN3-AS1, MBLAC2, AC093281.2, AC123595.1, AC123595.2, LUCAT1, ARRDC3-AS1, ARRDC3, SLF1, KIAA0825, AC025766.1, ARSK, SKIC3,
ENSG00000249746, AC099509.2, CAST, ERAP1, ERAP2, MRPS35P2, AC008522.1, RN7SKP62, PAM, GIN1, PPIP5K2, LINC02115, AC024587.2, FBXL17, ENSG00000286503, PJA2, TMEM232, WDR36, AC008572.1, NREP, LINC02200, APC, LOC124901048, ATG12, AP3S1,
AC018752.1, SEMA6A, SEMA6A-AS1, SEMA6A-AS2, ENSG00000250678, ENSG00000249494, DMXL1, SNCAIP-AS2, SNX2, SNX24, CSNK1G3, ENSG00000288766, ENSG00000249112, ZNF608, GRAMD2B, MARCHF3, AC011416.3, PRRC1, LYRM7, RAPGEF6, IL4, KIF3A, CDKL3, XTBD1, AC005355.1,
ENSG00000280420, SAR1B, SEC24A, CAMLG, SLC25A48, ENSG00000164616, TGFBI, SMIM32, MIR874, KLHL3, FAM13B, ENSG00000246323, ENSG00000120709, CDC25C, ENSG00000289267, ETF1, ENSG00000289155, HSPA9, CTNNA1, LRRTM2, ENSG00000280987, SNHG4, SPATA24, DNAJC18, PURA,
LOC124900193, EIF4EBP3, APBB3, SLC35A4, MIR6831, CD14, VTRNA1-1, ENSG00000292256, VTRNA1-3, PCDHA1, PCDHAC2, AC010223.1, ENSG00000288892, PCDHB1, PCDHB5, PCDHB16, ENSG00000279068, ENSG00000262096, ENSG00000290895, ENSG00000277795, TAF7, ENSG00000288095, AC005618.1, DIAPH1, ENSG00000228737,
RELL2, AC005753.1, AC005740.4, ENSG00000254099, GNPDA1, ENSG00000280047, SPRY4, LINC01844, NR3C1, MIR5197, YIPF5, KCTD16, AC008652.1, ENSG00000285605, PRELID2, LARS1, RBM27, RBM27-POU4F3, TCERG1, PPP2R2B, PCYOX1L, ENSG00000253618, SLC26A2, AC011374.1, ATOX1,
G3BP1, LINC01470, MFAP3, FAM114A2, GALNT10, LARP1, RPL21P57, AC010476.2, HAVCR2, MED7, SOX30, C5orf52, THG1L, RNU6-260P, CLINT1, RNF145, TTC1, LINC02159, GABRB2, GABRG2, HMMR, NUDCD2, MAT2B, AC010291.1, AC008662.1,
AC008708.1, RARS1, PANK3, ENSG00000289702, ENSG00000253348, LOC105377730, ENSG00000289170, ATP6V0E1, ENSG00000253428, CPEB4, LINC01411, ENSG00000248293, NOP16, HIGD2A, SNCB, MIR4281, PRR7, ENSG00000246334, ZFP2, ZNF454, ENSG00000250999, CANX, HMGB3P22, SQSTM1, ENSG00000285865,
ZFP62, TRIM41, MIR4638, SNORD96A, EXOC2, ENSG00000271727, AL357054.4, GMDS, GMDS-DT, MYLK4, ENSG00000230438, SERPINB6, LINC01011, PSMG4, SLC22A23, AL138831.2, ENSG00000288904, AL162718.3, AL359643.2, ENSG00000279368, AL031123.5, ENSG00000288860, AL139095.5, ENSG00000219993, DSP-AS1,
TXNDC5, ENSG00000217746, GCNT2, TMEM14C, SMIM13, AL357518.1, PHACTR1, SIRT5, RANBP9, ENSG00000289958, JARID2, 5S_rRNA, ENSG00000289953, GMPR, STMND1, FAM8A1, ENSG00000286885, LNC-LBCS, CDKAL1, ENSG00000289368, AL160400.1, CARMIL1, SCGN, ENSG00000290217, SLC17A1,
TRIM38, H4C2, H2AC4, ENSG00000234816, H2BC3, H3C3, HFE, H2BC5, ENSG00000289117, ENSG00000291338, H2BC6, H4C4, H4C5, H2BC8, H2AC8, H4C8, ENSG00000289447, BTN3A1, BTN3A3, BTN1A1, HMGN4, ABT1, VN1R12P, ENSG00000290009, ZNF391,
LINC01012, ZSCAN26, ENSG00000276302, PGBD1, ZSCAN31, ENSG00000289467, ENSG00000290051, ZKSCAN3, BAK1, LEMD2, MLN, LINC01016, GRM4, MIR5690, FKBP5, ARMC12, ENSG00000232909, SRPK1, ETV7, ENSG00000224666, KCTD20, PXT1, ZFAND3-DT, RNVU1-33, GLO1,
LOC100128655, KCNK16, KIF6, RNU6-250P, APOBEC2, OARD1, TFEB, CCND3, TRERF1, BICRAL, PEX6, CUL7, DNPH1, TTBK1, ABCC10, GTPBP2, LINC01512, CLIC5, RCAN2, CYP39A1, SLC25A27, TNFRSF21, DEFB113, AL135908.1, LOC730101,
GSTA4, RN7SK, LOC128092246, GCLC, LINC01564, ENSG00000220725, DST, RAB23, PRIM2, ENSG00000289911, PTP4A1, AL135905.1, LOC128125822, SCAT8, EYS, OGFRL1, MIR30A, RIMS1, KHDC1, KHDC1-AS1, ENSG00000243501, ENSG00000290002, EEF1A1, ENSG00000279790, COX7A2,
CDC50A, TMEM30A-DT, ENSG00000217680, RNA5SP209, RNU6-84P, LOC105377862, PHIP, AL356776.2, HMGN3, HMGN3-AS1, LCA5, AL391840.3, AL132875.3, AL132875.2, BCKDHB, TENT5A, LINC02542, IBTK, ME1, RIPPLY2, AL139232.1, CYB5R4, CEP162, SLC35A1, ORC3,
RARS2, RN7SL336P, PM20D2, UBE2J1, ANKRD6, ENSG00000237027, LYRM2, ENSG00000287789, ENSG00000289988, MANEA, MANEA-DT, UFL1, ENSG00000233797, NDUFAF4, KLHL32, FBXL4, FAXC, PNISR, ENSG00000228506, TSTD3P, CCNC, ENSG00000216378, SIM1, ASCC3, ENSG00000260000,
LINC02532, MIR587, ENSG00000276620, SCML4, ENSG00000238055, Z95118.2, SESN1, CEP57L1, MICAL1, WASF1, CDC40, CDK19, AMD1, TRAF3IP2, FYN, TUBE1, FAM229B, LINC02541, ENSG00000289198, ENSG00000287933, DSE, TSPYL1, ENSG00000285446, RNU6-253P, DCBLD1,
GOPC, CEP85L, ASF1A, FAM184A, TBC1D32, GJA1, ENSG00000218180, HSF2, SERINC1, PKIB, ENSG00000279114, AL512283.3, TPD52L1, NCOA7, TRMT11, RNF146, ENSG00000219666, TMEM200A, AL583803.1, EPB41L2, AKAP7, ENSG00000200895, ENSG00000219532, EEF1A1P36, STX7,
SLC18B1, TARID, RN7SL408P, SGK1, LINC03002, AL121970.1, AHI1, AHI1-DT, PDE7B, BCLAF1, MAP7, PEX7, AL135902.2, IFNGR1, ENSG00000220412, TNFAIP3, ENSG00000237499, PERP, SMIM28, NHSL1, REPS1, ABRACL, LOC102723690, ENSG00000272446, CITED2,
LINC01625, ENSG00000287820, ENSG00000288714, ENSG00000232618, ENSG00000229017, PEX3, ADAT2, RNA5SP221, FUCA2, PHACTR2, PLAGL1, ENSG00000276680, UTRN, AL024474.2, EPM2A, AL023806.2, ENSG00000288551, RNA5SP222, AL138916.1, ENSG00000289851, STXBP5, ENSG00000236591, NUP43, ENSG00000216621, PLEKHG1,
AKAP12, SYNE1-AS1, RGS17, AL590867.1, CNKSR3, LOC101928868, AL355297.2, MIR4466, ARID1B, ENSG00000288910, ZDHHC14, SNX9, TMEM181, EZR, EZR-AS1, LINC02901, RSPH3, TAGAP-AS1, SOD2, IGF2R, MAP3K4-AS1, AGPAT4, ENSG00000270419, ENSG00000112541, LINC00602,
ENSG00000231654, AL606970.1, ENSG00000226445, PSMB1, TBP, SUN1, GET4, GPR146, GPER1, ZFAND2A, ZFAND2A-DT, TMEM184A, GNA12, SDK1, SDK1-AS1, ENSG00000188365, AC093620.1, TNRC18, AC092171.4, ENSG00000290835, C1GALT1, RPA3, UMAD1, ENSG00000283549, LOC100533631,
ICA1, ENSG00000229970, ENSG00000244239, AC004879.1, AC004160.1, TMEM106B, LOC100419641, SCIN, ARL4A, ETV1, CRPPA, SNX13, ENSG00000279048, HDAC9, TMEM196, MACC1, GIRGL, ITGB8, DNAH11, RAPGEF5, NUP42, CCDC126, AC003044.1, AC004129.3, ENSG00000288962,
CREB5, CPVL-AS1, AC007036.3, AC007036.1, ZNRF2, LINC01176, NOD1, GGCT, LSM5, SEPTIN7, SEPTIN7-DT, ENSG00000228770, ELMO1, EPDR1, RN7SL83P, ENSG00000188185, CDK13, ENSG00000259826, INHBA-AS1, GLI3, ENSG00000290065, STK17A, UBE2D4, GCK, YKT6,
NPC1L1, TMED4, AC004938.2, OGDH, SNHG15, LINC03211, ZPBP, ENSG00000287521, AC020743.1, GRB10, RNU2-29P, VOPP1, SUMF2, CHCHD2, ENSG00000223559, ASL, TPST1, ENSG00000225209, AC069280.1, AUTS2, TBL2, ELN-AS1, CLIP2, GTF2I-AS1, RCC1L,
RHBDD2, FGL2, RSBN1L, PHTF2, MAGI2, MAGI2-AS2, LOC105375366, ENSG00000222024, AC074024.1, GNAI1, AC003988.1, CD36, LOC101927269, LOC100420647, CACNA2D1, PCLO, SEMA3A, RPL7P30, TMEM243, ABCB1, SRI, AC003991.1, STEAP2, STEAP2-AS1, CLDN12,
ENSG00000273299, AKAP9, LRRD1, SAMD9, HEPACAM2, COL1A2, PPP1R9A, ASB4, ENSG00000231170, DYNC1I1, SEM1, DLX6, ENSG00000231764, ASNS, CCZ1P1, ENSG00000284707, NPTX2, ENSG00000288889, ATP5MF, ATP5MF-PTCD1, ZNF655, ENSG00000272647, ZSCAN25, LOC105375423, ZKSCAN1,
ZNF3, MIR25, MIR93, MIR106B, MBLAC1, AC073842.2, AC073842.1, ZCWPW1, MEPCE, PPP1R35, PPP1R35-AS1, TSC22D4, ENSG00000289760, MUC12-AS1, FBXL13, ARMC10, PMPCB, DNAJC2, PSMC2, ENSG00000235354, ENSG00000225329, SRPK2, PUS7, CDHR3, RNU6-392P,
AC005050.3, AC004917.1, HBP1, DNAJB9, ENSG00000230192, IFRD1, LOC128031837, ENSG00000288640, SAMTOR, LOC107986837, FOXP2, ENSG00000279086, CAV2-DT, ENSG00000004866, ENSG00000275359, ENSG00000277583, ENSG00000287829, RPL31P37, POT1, ENSG00000224897, AC000372.1, LOC101928357, AC000123.1, ENSG00000279265, LINC03012,
GCC1, ARF5, SND1, ENSG00000240790, LRRC4, MIR129-1, RNU7-54P, TNPO3, TPI1P2, AHCYL2, ENSG00000286722, CEP41, MEST, MESTIT1, ENSG00000274500, COPG2, AC234644.2, LINC-PINT, MKLN1, MKLN1-AS, EXOC4, ENSG00000273297, BPGM, TMEM140, MIR6509,
CREB3L2, CREB3L2-AS1, IFT56, LUC7L2, FMC1, FMC1-LUC7L2, TBXAS1, KDM7A-DT, RNU1-58P, AC005692.1, AC005692.2, AC073878.2, OR2F2, TPK1, ZNF398, ZNF425, RN7SL521P, ZNF783, ENSG00000288997, ZNF862, ATP6V0E2, ATP6V0E2-AS1, REPIN1, KCNH2, ABCB8,
CDK5, SLC4A2, AGAP3, CHPF2, ENSG00000241456, PRKAG2, ENSG00000290095, ENSG00000239911, GALNT11, LINC01003, ACTR3B, ENSG00000289146, INSIG1, INSIG1-DT, LMBR1, UBE3C, LOC105375614, ENSG00000288985, ENSG00000279852, ENSG00000285861, ANGPT2, MSRA, ENSG00000260093, AC034111.2, MIR1322,
MTMR9, AF131216.4, MTMR9-AS1, TDH-AS1, BLK, NEIL2, LONRF1, TRMT9B, DLC1, AC011586.1, MICU3, ENSG00000289225, VPS37A, CNOT7, SLC7A2, PDGFRL, MTUS1, AC027117.1, FGL1, PCM1, ENSG00000283402, PSD3, ENSG00000253335, ENSG00000270255, CSGALNACT1-AS1,
AC015468.3, DMTN, PHYHIP, ENTPD4, ENSG00000253483, PPP2R2A, TRIM35, PTK2B, ENSG00000253875, ELP3, AC021678.2, AC025871.2, FBXO16, EXTL3-AS1, ENSG00000254034, INTS9, HMBOX1, KIF13B, DUSP4, LOC101929470, AC131254.2, MIR3148, MBOAT4, ENSG00000279041, TTI2,
SNORD13, RNA5SP264, AC124067.4, BRF2, EIF4EBP1, AC087362.1, AC087623.3, AC069120.1, ENSG00000289104, PLEKHA2, ADAM9, TM2D2, ENSG00000253665, TCIM, AC022733.2, ENSG00000289853, ZMAT4, AC113133.1, MIR486-1, MIR486-2, ENSG00000271938, ENSG00000289603, AP3M2, AC103724.3, POLB,
DKK4, ENSG00000254131, FNTA, HGSNAT, SPIDR, UBE2V2, ENSG00000286878, SNTG1, ENSG00000289095, AC090539.1, AC064807.2, ENSG00000253924, BPNT2, ENSG00000287301, ENSG00000253821, AC104051.1, LINC01602, RPL26P26, SDCBP, AC068389.1, AC113143.1, AC022182.1, AC091173.1, LOC105375875, ENSG00000253894,
CYP7B1, AC104232.3, LINC00251, ADHFE1, ENSG00000285791, AC009879.4, C8orf44, MCMDC2, ENSG00000245910, ENSG00000247570, LACTB2, XKR9, ENSG00000285579, ENSG00000253784, RDH10, RPL7, RDH10-AS1, STAU2, ELOC, LY96, CRISPLD1, PKIA-AS1, PKIA, STMN2, LOC124901966,
TPD52, ENSG00000276418, PAG1, ENSG00000253677, FABP12, RALYL, AC037450.1, ENSG00000248231, PARAIL, DECR1, NECAB1, OTUD6B, OTUD6B-AS1, SLC26A7, RUNX1T1, CIBAR1-DT, CIBAR1, RBM12B, RBM12B-DT, RBM12B-AS1, PDP1, FSBP, AC068189.1, CFAP418, UQCRB,
UQCRB-AS1, ERICH5, SPAG1, YWHAZ, SLEAR, ENSG00000253395, ENSG00000202360, AP003469.3, NACA4P, NCALD, RRM2B, ENSG00000246263, ENSG00000253633, ENSG00000253669, AZIN1, ENSG00000253320, CTHRC1, DCAF13, RPS6P9, RIMS2, AP000428.2, EIF3E, EMC2, SYBU, AC027419.2,
SLC30A8, AC084114.1, MAL2, ENSG00000244642, ZHX1, ATAD2, KLHL38, LOC101927588, ENSG00000253227, TMEM65, TYW2, LINC00964, RN7SL329P, TRIB1, ENSG00000253111, LRATD2, ENSG00000253438, CASC8, ENSG00000229140, ASAP1, ENSG00000254255, ENSG00000289906, ENSG00000279518, FAM135B, TRAPPC9,
DENND3-AS1, SLC45A4, MINCR, RHPN1, PLEC, ENSG00000204791, EXOSC4, AC109322.1, MIR6847, ENSG00000290230, SLC52A2, SCRT1, RPL8, MIR6850, ZNF252P-AS1, ZNF252P, KANK1, LOC124902108, SMARCA2, VLDLR, VLDLR-AS1, PUM3, ENSG00000289552, RFX3, ENSG00000232104,
ENSG00000288963, AL354977.1, AL137071.1, ERMP1, BRD10, MIR4665, ENSG00000233367, KDM4C, AL355672.1, LURAP1L-AS1, AL161449.2, NFIB, ZDHHC21, ENSG00000215237, ENSG00000291185, RNU6-319P, PSIP1, ENSG00000228810, ADAMTSL1, HAUS6, DENND4C, RPS6, ENSG00000231909, ENSG00000276667, AL591222.1,
ENSG00000270712, SMNP, FOCAD, FOCAD-AS1, ENSG00000275980, MTAP, ENSG00000264545, AL157937.1, LINC01239, CAAP1, IFT74, PLAA, C9orf72, RIGI, APTX, AQP7, NOL6, SUGT1P1, UBE2R2, RNU4ATAC11P, UBAP1, VCP, STOML2, UNC13B, GNE,
ENSG00000288571, GRHPR, TOMM5, ENSG00000256966, TRMT10B, SLC25A51, ENSG00000234680, TJP2, CFAP95, CFAP95-DT, ENSG00000289159, RN7SL726P, LINC01504, ZFAND5, ENSG00000288865, LOC101927234, ALDH1A1, RORB, GCNT1, PCA3, PSAT1, AL353774.1, FRMD3-AS1, UBQLN1, UBQLN1-AS1,
AGTPBP1, ISCA1, TUT7, ENSG00000235819, DAPK1-IT1, SPIN1, GADD45G, ENSG00000285907, LOC101927847, DIRAS2, AL355607.1, ENSG00000289123, AL158071.5, NFIL3, PAICSP2, SPTLC1, ZNF484, FAM120AOS, MIR548AU, AL133477.3, CDC14B, PRXL2C, ZNF510, XPA, HEMGN,
CORO2A, MIR6854, ENSG00000229338, SEC61B, ALG2, MSANTD3, TMEM246-AS1, SLC44A1, ENSG00000234323, ZNF462, RAD23B, ENSG00000169253, FRRS1L, PTPN3, PALM2AKAP2, TXN, ZNF483, DNAJC25, DNAJC25-GNG10, LRRC37A5P, SHOC1, HSDL2, ENSG00000230185, INIP, CDC26,
RNF183, ALAD, POLE3, C9orf43, RGS3, AMBP, KIF12, COL27A1, ATP6V1G1, ENSG00000274755, AL691420.1, PHF19, LOC645482, OR1J1, PDCL, RC3H2, RNY1P15, MIR600, RN7SL302P, GOLGA1, GARNL3, ZNF79, EEIG1, SLC25A25, NAIF1,
AL360268.1, PTGES2, PTGES2-DT, BBLN, TRUB2, COQ4, URM1, TBC1D13, PTPA, AL161785.2, ENSG00000179082, AL158207.2, GPRACR, ABL1, LOC128092248, AL157938.2, PRRC2B, SNORD62A, AL358781.1, MED27, RALGDS, RPL7A, SNORD36B, SNORD24, REXO4,
ADAMTSL2, SARDH, LINC02846, CR392000.2, GPSM1, SEC16A, SNHG7, SNORA17A, ENSG00000281808, ENSG00000272679, TRAF2, MIR4479, NPDC1, MT-TF, MT-RNR1, MT-ND3, MT-ND4, MT-CO3, MT-TG, MT-TR, MT-ND4L, MT-ND5, MT-TH, MT-TS2, MT-TL2,
MT-ND6, MT-CYB, MT-TE, ENSG00000228459, TBL1X, SHROOM2, CLCN4, AC003666.1, ARHGAP6, GOT2P7, RAB9A, GPM6B, SYAP1, ENSG00000275800, SH3KBP1, MIR23C, SMPX, PHEX, PCYT1B, XK, DYNLT3, RNU7-7P, DDX3X, NYX, GPR34,
ENSG00000287223, FUNDC1, ENSG00000288759, UBA1, USP11, AL591503.1, ZNF41, ENSG00000196741, TIMP1, SUV39H1, AC231533.1, PIM2, KCND1, ENSG00000279422, CCNB3, AL158055.1, AC233976.1, MAGED1, HUWE1, WNK3, MAGEH1, MIR4536-2, MIR4536-1, USP51, ENSG00000288739,
UBQLN2, SPIN2B, AL022157.1, ZXDB, LINC01278, ARHGEF9-IT1, ARHGEF9, MIR1468, AL356317.2, LINC00269, NALF2, DLG3, GJB1, RPS4X, NAP1L2, CHIC1, MAP2K4P1, XIST, FTX, PBDC1, MIR325HG, SH3BGRL, HMGN5, ZNF711, SATL1,
CHM, RN7SKP194, ARMCX1, ARMCX3, BEX5, AL035427.1, AL035427.2, GPRASP3, AL021308.1, RNF128, RBM41, ENSG00000289923, DCX, HMGB1P12, ALG13, UBE2A, CUL4B, C1GALT1C1, RNU7-69P, LOC105373334, MIR18B, MIR20B, MIR19B2, MIR106A, MIR363,
MIR92A2, MOSPD1, FHL1, FGF13, FGF13-AS1, MCF2, LDOC1, SPANXA2-OT1, RNU6-383P, VMA21, AF274853.1, GAB3, RAB39B

Transcription factor: MAFB (MAF bZIP transcription factor B)
